Organism: Homo sapiens
Source: GenCC gene-disease validity submissions

Genes (1):
- WASHC4 (WASH complex subunit 4): limited (autosomal recessive, Ambry Genetics); strong (autosomal recessive, PanelApp Australia) PMID:21498477 PMID:31953988

Disease: intellectual developmental disorder, autosomal recessive 43
Identifier: MONDO:0014354
